Organism: Homo sapiens
Source: DisGeNET, all sources
Class: Finding

Score 0.1 to 0.3 (99):
ABL1, ACTB, ACTG1, AGL, JAG1, BRAF, CACNA1C, RUNX2, CDH11, COL3A1, CREBBP, NKX2-5, ERCC6, EVC, ACSL4, FMR1, GATA4, GATA6, GDF1, GJA1, GJA5, GLI1, HNRNPU, IGF1R, LIG4,
LMNA, SMAD4, MGAT2, KMT2A, NDP, NF1, NOTCH2, PDGFRB, PPP1CB, PYCR1, RAD21, SMARCA2, SON, TALDO1, TBX1, TBCE, UBE2A, XRCC4, ZBTB16, SHOC2, HMGA2, SMC1A, SMC3, EIF2AK3, HDAC4,
FIG4, AMMECR1, MED12, CD96, ZMPSTE24, CITED2, ZBTB18, SEC23A, CTCF, KDM5B, SRCAP, TXNL4A, SATB2, SPECC1L, ZFPM2, PIGN, LEMD3, KCNE5, NIPBL, SIN3A, ANKRD11, SLC45A1, NBAS, DYNC2LI1, PRMT7,
PPP2R3C, PHIP, SETD5, VAC14, IARS2, HDAC8, ALG1, SMOC1, XYLT2, DDRGK1, TBL1XR1, ASXL3, TRIM8, UBE3B, HS6ST2, TWIST2, EVC2, NKX2-6, GATA5, B3GLCT, CKAP2L, AFG2A, BRAT1, MYMK

Disease: Thin lips
UMLS: C0578038
